# PMC7670488-Table 2.XLSX-down-regulated-supplementary Table3 Significant Changes In Transcript Abundance Between Two Cattle Breeds

Organism: Homo sapiens
Source: Enrichr library Rummagene signatures
Set type: gene sets mined from supplementary tables of open-access papers
Resource: https://rummagene.com/

Labelled down (29):
GNAS, MPIG6B, PF4, SCN2A, SH3BGRL3, ATP5IF1, AHNAK, TAPBP, PTPRC, PSAP, ITGB2, TLN1, PABPC3, PABPC1, ADGRE2, ADGRE5, KLF2, TGFB1, ZYX, MYL9, COTL1, CD74, PF4V1, HBB, LAPTM5,
HBD, EEF2, ETS1, TUBB1

Study: PMC7670488
